# ectopia lentis 1, isolated, autosomal dominant

Organism: Homo sapiens
Source: GenCC gene-disease validity submissions

Genes (1):
- FBN1 (fibrillin 1): limited (autosomal dominant, G2P) PMID:7802039 PMID:8136837

Identifier: MONDO:0007514
